# G protein-coupled serotonin receptor complex

Organism: Homo sapiens
Source: Gene Ontology annotations
Aspect: cellular component
Evidence codes: IDA direct assay; IEA electronic annotation; IMP mutant phenotype

A protein complex that is capable of G protein-coupled serotonin receptor activity.

Genes annotated directly (4):
- HTR1B (5-hydroxytryptamine receptor 1B): part of, IEA
- HTR2A (5-hydroxytryptamine receptor 2A): part of, IDA PMID:18703043; IEA
- HTR2B (5-hydroxytryptamine receptor 2B): part of, IDA PMID:12970106; IMP PMID:15625277; IDA PMID:15862800; IDA PMID:18703043; 2 more
- HTR2C (5-hydroxytryptamine receptor 2C): part of, IDA PMID:12970106; IDA PMID:18703043; IEA

Identifier: GO:0098666
Synonyms: G-protein coupled serotonin receptor complex
Parent terms: is a signaling receptor complex
